Cell type: Epithelial cell, Endoderm
Species: Mus musculus
Database: CellMarker 2.0
Cell Ontology: CL:0000066
Papers: Single-cell patterning and axis characterization in the murine and human definitive endoderm. Cell research 2020 (PMID 33106598)
Tissue: Endoderm
Condition: normal

Marker genes (1):
- Epcam (epithelial cell adhesion molecule): experiment (PMID 33106598)
